# mir-365

Organism: Gallus gallus
Source: miEAA, miRBase Family precursor

microRNAs (2):
- gga-mir-365-1
- gga-mir-365-2
